Phenotype: ammonium homeostasis
Species: Danio rerio
Database: ZFIN single-gene phenotypes, by affected structure or process
Description: Any biological process involved in the maintenance of an internal steady state of ammonium.
Identifier: GO:0097272
Synonyms: ammonia homeostasis
Parent terms: is a inorganic ion homeostasis
Aspect: biological process

Genes whose perturbation gives this phenotype (2):
- rhcgb (Rh family C glycoprotein b): (disrupted) AB + MO1-rhcgb ZDB-PUB-130425-5
- rhbg (Rh family B glycoprotein): (disrupted) AB + MO2-rhbg ZDB-PUB-130425-5
